PFOCR Pathway Figure Associations 2023
Organism: Homo sapiens
Source: Harmonizome

EGR1, GRB2, PI3 (PMC1383660__F5; Intracellular signalling pathways activated by leptin (Pathway Figure Optical Character Recognition, ))
DNA2, FEN1, PIF1 (PMC3009898__F6; Model for an alternative Okazaki fragment-processing pathway in vivo (Pathway Figure Optical Character Recognition, ))
ADO, AR, CFTR (PMC2955882__F4; ENaC and ASL volume regulation (Pathway Figure Optical Character Recognition, ))
CDH1, FOXP3, SOCS1, SOCS3, TLR2, TLR6 (PMC3094730__F2; Dendritic cell control of tolerogenic responses (Pathway Figure Optical Character Recognition, ))
EGF, EGFR, GRB2 (PMC2909029__F2; A possible mechanism for the inhibitory effect of p66Shc on mitogenic signaling (Pathway Figure Optical Character Recognition, ))
CRP, FH, TH (PMC2921957__F4; Summary of factor H recognition functions and interactions (Pathway Figure Optical Character Recognition, ))
BAD, BRAF, MTOR, PDK1, PTEN, XIAP (PMC2571037__F1; Anticancer therapy: boosting the bang of Bim (Pathway Figure Optical Character Recognition, ))
PLCB2, TRPA1, TRPM5 (PMC3126106__F3; Chemosensory processing in the taste - reward pathway (Pathway Figure Optical Character Recognition, ))
GLI1, PTCH1, SMO (PMC2515624__F1; Implications of hedgehog signaling antagonists for cancer therapy (Pathway Figure Optical Character Recognition, ))
CIT, MAL, PTS, TK2 (PMC2934775__F8; Fluxmap of the glycolysis, penthose phosphate pathway, and citric acid cycle for the experiment where carbon-limiting medium is changed to nitrogen-limiting medium at time zero (Pathway Figure Optical Character Recognition, ))
CCNB1, CDKN2A, MDM2, MDM4, MTR, TP53 (PMC3075259__F4; Data Integration Workflow for Search of Disease Driving Genes and Genetic Variants (Pathway Figure Optical Character Recognition, ))
MLH1, MLH3, MSH2, MSH3, MSH6, PMS2 (PMC2993855__F2; Pathways correcting DNA polymerase errors (Pathway Figure Optical Character Recognition, ))
AGT, C3, ICAM1, VCAM1 (PMC2699281__F3; Appetite for destruction: E3 ubiquitin-ligase protection in cardiac disease (Pathway Figure Optical Character Recognition, ))
ELL, GAA, GAL (PMC3206202__F10; Expression Profiling Reveals Differential Gene Induction Underlying Specific and Non-Specific Memory for Pheromones in Mice (Pathway Figure Optical Character Recognition, ))
PREP, SFRP1, SFRP2, WNT1, WNT2 (PMC2966944__F8; Cartoon summary of expression and anatomical data, and a model for phases of A/P axis re-organization (Pathway Figure Optical Character Recognition, ))
FOXP3, IL21, IL25, IL27, TH (PMC2453756__F1; Pathway of murine Th17 differentiation (Pathway Figure Optical Character Recognition, ))
ABI1, ABI2, GAPDH, NPR1, PDK1 (PMC2905205__F1; Signalling routes of copper and hydrogen peroxide (Pathway Figure Optical Character Recognition, ))
C2, PDK1, PTEN (PMC2601639__F1; Membrane Recruitment as a Cancer Mechanism: A Case Study of Akt PH Domain (Pathway Figure Optical Character Recognition, ))
ARG2, CCL1, CD163, MMP15, MPL, TNF (PMC3032697__F15; Time course changes in cytokine network pathways of lungs from 9 V/null mice (Pathway Figure Optical Character Recognition, ))
AKT1, AKT2, GSK3B, MDM2 (PMC3110099__F14; Schematic diagram to show that knockdown of Akt1 leads to upregulation of Akt2 in response to oxidative stress and its regulation of oxidative-stress-induced apoptosis through three pathways (Pathway Figure Optical Character Recognition, ))
CA14, TAB2, TLR2 (PMC2529314__F8; Over-representation of Toll-like receptor signaling pathway genes (Pathway Figure Optical Character Recognition, ))
DBH, FOS, FRK, JUN, TH (PMC1573858__F1; AT1 receptor signal transduction pathways that result in transcriptional NA neuromodulation (a) and increased firing rate (b) in neuronal cultures (Pathway Figure Optical Character Recognition, ))
EGFR, HBEGF, LPA, LYN (PMC2660380__F3; Lysophosphatidic Acid Signaling in Airway Epithelium: Role in Airway Inflammation and Remodeling (Pathway Figure Optical Character Recognition, ))
ERBB2, MTOR, RAC1 (PMC3189826__F7; Signaling pathways leading to 3D invasion of ErbB2 transformed MCF10 cells over-expressing p130Cas (Pathway Figure Optical Character Recognition, ))
CD14, EGR1, LBP, MYD88, TLR4, TRAF6 (PMC3118704__F3; Toll-like receptor-4 (TLR-4) signaling via MyD-88-dependent pathways (Pathway Figure Optical Character Recognition, ))
PDK1, PTEN, RHEB, TSC1, TSC2 (PMC3109223__F1; MTOR signaling pathway (Pathway Figure Optical Character Recognition, ))
ATF3, MYC, OLIG2 (PMC2933229__F3; The Proneural Molecular Signature Is Enriched in Oligodendrogliomas and Predicts Improved Survival among Diffuse Gliomas (Pathway Figure Optical Character Recognition, ))
CAPG, IL1R1, MTOR, PDGFRB, SRF (PMC1413813__F8; The signaling pathway regulating the expressions of SMAlpha-actin, SM-MHC, and calponin in SMCs on polymerized collagen in response to PDGF-BB/IL-1B costimulation (Pathway Figure Optical Character Recognition, ))
INSC, NUMB, PTEN, TIAM1 (PMC2964935__F5; PAR Proteins: Fundamental Players in Animal Cell Polarization (Pathway Figure Optical Character Recognition, ))
CASP1, IL1R1, MYD88, TIMP1, TLR2, TLR4 (PMC2066195__F10; IL-1R1/MyD88 signaling and the inflammasome are essential in pulmonary inflammation and fibrosis in mice (Pathway Figure Optical Character Recognition, ))
